# SODIUM CYANIDE

Organism: Homo sapiens
Source: DSigDB
Evidence: text mining of abstracts

Genes named with it (1):
- ATP8A2 (ATPase phospholipid transporting 8A2): PMID 24096081, 23541580, 24239670, 20980780, 22057390, 21946930
